Organism: Aspergillus nidulans FGSC A4
Source: Gene Ontology annotations
Aspect: molecular function
Evidence codes: IBA biological aspect of ancestor; IEA electronic annotation

Genes annotated directly (5):
- ANIA_01546 (transcriptional regulator SIN3): enables, IBA; IEA
- ANIA_03693 (SIF2 family protein): enables, IBA; IEA
- ANIA_08817 (putative clock controled protein (Ccg-8)): enables, IBA; IEA
- nctB: enables, IEA
- rcoA (protein rcoA): enables, IEA

Genes annotated directly: enables, IBA (4):
AN10449 ANIA_01669 hir3 swc4

GO term: transcription corepressor activity
A transcription coregulator activity that represses or decreases the transcription of specific gene sets via binding to a DNA-binding transcription factor at a specific genomic locus, either on its own or as part of a complex. Corepressors often act by altering chromatin structure and modifications. For example, one class of transcription corepressors modifies chromatin structure through covalent modification of histones. A second class remodels the conformation of chromatin in an ATP-dependent fashion. A third class modulates interactions of DNA-bound DNA-binding transcription factors with other transcription coregulators.
Identifier: GO:0003714
Synonyms: transcription co-repressor activity
Parent terms: is a transcription coregulator activity
